Organism: Homo sapiens
Source: miEAA, GO Annotations indirect mature

microRNAs (306):
hsa-miR-7106-5p, hsa-miR-520d-5p, hsa-miR-1307-3p, hsa-miR-150-5p, hsa-miR-4271, hsa-miR-4254, hsa-miR-876-5p, hsa-miR-4772-3p, hsa-miR-7154-3p, hsa-miR-651-5p, hsa-miR-1914-3p, hsa-miR-320a-3p, hsa-miR-5001-3p, hsa-miR-383-3p, hsa-miR-3180-5p, hsa-miR-200a-3p, hsa-let-7f-1-3p, hsa-miR-1273h-5p, hsa-miR-6086, hsa-miR-873-3p, hsa-miR-3166, hsa-miR-6771-3p, hsa-miR-1304-3p, hsa-miR-6513-5p, hsa-miR-26b-5p,
hsa-miR-328-3p, hsa-miR-381-3p, hsa-miR-340-3p, hsa-miR-6511a-5p, hsa-miR-607, hsa-miR-4480, hsa-miR-1827, hsa-miR-4445-3p, hsa-miR-1277-5p, hsa-miR-6778-3p, hsa-miR-221-3p, hsa-miR-485-5p, hsa-miR-4756-5p, hsa-miR-6510-5p, hsa-miR-30b-3p, hsa-miR-3612, hsa-miR-125b-5p, hsa-miR-4771, hsa-miR-5692c, hsa-miR-939-5p, hsa-miR-1260a, hsa-miR-6848-5p, hsa-miR-192-5p, hsa-miR-3151-5p, hsa-miR-10a-5p,
hsa-miR-6893-5p, hsa-miR-6836-3p, hsa-miR-186-5p, hsa-miR-3924, hsa-miR-762, hsa-miR-615-3p, hsa-miR-873-5p, hsa-miR-130a-3p, hsa-miR-4711-5p, hsa-miR-5582-3p, hsa-miR-9-5p, hsa-miR-6797-5p, hsa-miR-499b-5p, hsa-miR-377-5p, hsa-miR-548o-3p, hsa-miR-6134, hsa-miR-4489, hsa-miR-5196-5p, hsa-miR-6827-3p, hsa-miR-7162-3p, hsa-miR-199a-5p, hsa-miR-21-5p, hsa-miR-20a-5p, hsa-miR-3622b-3p, hsa-miR-224-5p,
hsa-miR-218-5p, hsa-miR-92b-3p, hsa-miR-3671, hsa-miR-3184-5p, hsa-miR-6846-5p, hsa-miR-142-3p, hsa-miR-185-5p, hsa-miR-7-1-3p, hsa-miR-3929, hsa-miR-4537, hsa-miR-4539, hsa-miR-340-5p, hsa-miR-4311, hsa-miR-6129, hsa-miR-887-5p, hsa-miR-1-3p, hsa-miR-6780a-5p, hsa-miR-6894-5p, hsa-miR-6741-3p, hsa-miR-4739, hsa-miR-580-5p, hsa-miR-610, hsa-miR-4492, hsa-miR-5194, hsa-miR-98-5p,
hsa-miR-519c-3p, hsa-miR-7854-3p, hsa-miR-4478, hsa-miR-1321, hsa-miR-1260b, hsa-miR-6820-5p, hsa-miR-4710, hsa-miR-5571-3p, hsa-miR-23b-3p, hsa-let-7b-3p, hsa-miR-4724-5p, hsa-miR-4644, hsa-miR-324-5p, hsa-miR-19a-3p, hsa-miR-6133, hsa-miR-6780b-5p, hsa-miR-6734-5p, hsa-miR-23a-3p, hsa-miR-4768-3p, hsa-miR-450a-1-3p, hsa-miR-1298-5p, hsa-miR-6791-3p, hsa-miR-548al, hsa-miR-374a-5p, hsa-miR-1910-3p,
hsa-miR-7160-5p, hsa-miR-32-5p, hsa-miR-195-3p, hsa-miR-4257, hsa-miR-345-5p, hsa-miR-98-3p, hsa-miR-595, hsa-miR-4675, hsa-miR-9-3p, hsa-miR-1825, hsa-miR-6738-5p, hsa-miR-423-5p, hsa-miR-6127, hsa-miR-1233-5p, hsa-miR-6783-5p, hsa-miR-339-5p, hsa-miR-1251-3p, hsa-miR-6499-3p, hsa-miR-497-3p, hsa-miR-6890-3p, hsa-miR-513a-3p, hsa-miR-4725-3p, hsa-miR-19b-3p, hsa-miR-4323, hsa-miR-134-5p,
hsa-miR-1323, hsa-miR-23a-5p, hsa-miR-4722-5p, hsa-miR-510-5p, hsa-miR-6840-3p, hsa-miR-6818-3p, hsa-miR-493-3p, hsa-miR-4510, hsa-miR-223-3p, hsa-miR-2467-3p, hsa-miR-8064, hsa-miR-5787, hsa-miR-4666a-3p, hsa-miR-30d-5p, hsa-miR-650, hsa-let-7a-3p, hsa-miR-222-3p, hsa-miR-192-3p, hsa-miR-935, hsa-miR-3664-3p, hsa-let-7b-5p, hsa-miR-5189-3p, hsa-miR-1226-5p, hsa-miR-455-3p, hsa-miR-7158-3p,
hsa-miR-5004-5p, hsa-miR-92a-2-5p, hsa-miR-512-5p, hsa-miR-361-3p, hsa-miR-6788-5p, hsa-miR-6516-5p, hsa-miR-766-3p, hsa-miR-6515-5p, hsa-miR-4728-5p, hsa-miR-188-5p, hsa-miR-16-2-3p, hsa-miR-636, hsa-miR-145-5p, hsa-miR-155-5p, hsa-miR-30c-1-3p, hsa-miR-3689c, hsa-miR-491-3p, hsa-miR-5195-3p, hsa-miR-4496, hsa-miR-1304-5p, hsa-miR-6829-3p, hsa-miR-5001-5p, hsa-miR-4741, hsa-miR-30c-2-3p, hsa-miR-4266,
hsa-miR-4283, hsa-miR-940, hsa-miR-382-5p, hsa-miR-522-5p, hsa-miR-1343-5p, hsa-miR-300, hsa-miR-1234-3p, hsa-miR-1199-3p, hsa-miR-342-3p, hsa-miR-24-3p, hsa-miR-5692b, hsa-miR-6808-5p, hsa-miR-16-5p, hsa-miR-1224-3p, hsa-miR-4638-5p, hsa-miR-7113-5p, hsa-miR-491-5p, hsa-miR-6785-5p, hsa-miR-4758-3p, hsa-miR-129-5p, hsa-miR-3622a-3p, hsa-miR-5690, hsa-miR-92a-3p, hsa-miR-6825-5p, hsa-miR-8085,
hsa-miR-3689b-3p, hsa-miR-6834-5p, hsa-miR-6779-5p, hsa-miR-2116-3p, hsa-miR-6731-5p, hsa-miR-181a-5p, hsa-miR-7853-5p, hsa-miR-4684-5p, hsa-miR-330-3p, hsa-miR-3606-3p, hsa-miR-181a-2-3p, hsa-miR-4649-3p, hsa-miR-7855-5p, hsa-miR-205-5p, hsa-miR-508-5p, hsa-miR-513c-3p, hsa-miR-335-5p, hsa-miR-7-2-3p, hsa-miR-100-3p, hsa-miR-105-5p, hsa-miR-3150a-3p, hsa-miR-320b, hsa-miR-212-3p, hsa-miR-487a-3p, hsa-miR-6872-5p,
hsa-miR-1273h-3p, hsa-miR-6799-5p, hsa-miR-495-3p, hsa-miR-4306, hsa-miR-3937, hsa-miR-4747-5p, hsa-miR-665, hsa-miR-3175, hsa-miR-3167, hsa-miR-6805-5p, hsa-miR-1249-5p, hsa-miR-6796-3p, hsa-miR-199b-5p, hsa-miR-7107-5p, hsa-miR-1229-3p, hsa-miR-365b-3p, hsa-miR-6888-5p, hsa-miR-634, hsa-miR-149-3p, hsa-miR-4779, hsa-miR-6130, hsa-miR-365a-3p, hsa-miR-6500-3p, hsa-miR-3614-5p, hsa-miR-6778-5p,
hsa-miR-3122, hsa-miR-4676-5p, hsa-miR-7-5p, hsa-miR-532-3p, hsa-miR-4433a-3p, hsa-miR-648, hsa-miR-1291, hsa-miR-7977, hsa-miR-374b-5p, hsa-miR-185-3p, hsa-miR-4695-5p, hsa-miR-4505, hsa-miR-4284, hsa-miR-889-3p, hsa-miR-6763-5p, hsa-miR-4635, hsa-miR-4713-5p, hsa-miR-206, hsa-miR-4498, hsa-miR-375-3p, hsa-miR-520h, hsa-miR-369-3p, hsa-miR-4308, hsa-miR-3913-5p, hsa-miR-3689a-3p,
hsa-miR-6814-5p, hsa-miR-451a, hsa-miR-34b-3p, hsa-miR-524-5p, hsa-miR-6883-5p, hsa-miR-6884-5p

microRNA set: efflux transmembrane transporter activity (GO:0015562)
